Organism: Mus musculus
Source: miEAA, miRBase Seed family mature

microRNAs (1):
- mmu-miR-760-5p

microRNA set: CCCUCAG
